CTCF_lung_hg19_1 (part 3 of 3)
Homo sapiens, Harmonizome dataset ENCODE Transcription Factor Binding Site Profiles

Set type: transcription factor binding site profile
Association: gene-transcription factor binding site profile associations by binding of transcription factor near transcription start site of gene in cell line
Measurement: transcription factor DNA-binding by ChIP-seq

Genes, continued:
MYO18A, LIN7B, ZNF772, UBE3D, MIR4727, GBE1, ENC1, AKAP1, GTF3A, GATC, CHKB-CPT1B, SMAD2, CHD1L, TRAPPC3, PIAS3, WDR19, TPGS1, DNAH10, ZNF57, WNK1, CCT8, CLUH, GPHRB, OXR1, CFAP276,
SCMH1, PTPRK, TCF12, MIR3178, DNAJC27, GOLGA1, KCNJ6, MCM6, MRPS10, ISY1-RAB43, FRG1, ZSCAN20, LRRC36, PIGZ, STXBP5, FGFR4, THBS3, SLC39A11, FLT3LG, INPP5B, SCX, SLC6A1, SUGT1, TWF1, INO80B-WBP1,
MED25, SEM1, MIR92B, CDKN1B, SLC35B3, GNG12, CCZ1B, RPLP0, EIF2S3, GDF1, INTS6L, PYROXD1, RBMS3, DNAJC19, FGFBP3, SLX1A, EOMES, BMF, OR2M4, TLR1, TBC1D1, TMEM221, USPL1, FRYL, RPL17-C18orf32,
BBS2, PODNL1, EML5, APOBEC3B, SH2D5, CKS1B, RINT1, ELAPOR1, NR4A1, FAABTP, KLC4, LOC100379224, SLC9A8, RPIA, ZC3H7B, COA8, SWAP70, BRD9, UBE2K, COCH, OMP, RTP3, TMEM128, ADAMTS2, ZSWIM7,
DMTN, LOC286190, NRF1, TRA2B, STK17A, TMEM255B, NDUFAF8, SNORD36B, CYP27B1, RBM25, BIRC2, IL40, MCMBP, DEPDC4, LOC100499194, AZIN1, RAB5B, LOC148413, MRPL11, DDX60L, PRKAG1, CCT2, THBD, KIF16B, POC1B-GALNT4,
RIC8B, CORO2A, MCUR1, TP53INP2, STX18, RTN4RL1, TLCD4-RWDD3, C8orf33, INSYN2B, OR8B2, PRDM4, MLLT3, SYMPK, POMT2, DDX21, ACOT11, NBEAP1, LOC100630923, RPL36, TRIB2, NPNT, RNU5D-1, HMGCR, PILRA, GPCPD1,
TMEM129, ABHD12, RPL15, POLD3, KLHL12, OR2A14, BDH2, AMY1B, HEXIM2, BACH2, RABL2B, MIR646HG, ZFP41, CUL5, MAPK14, ALMS1P1, CCPG1, CYP26C1, ARF6, UBTD2, FGFR1, CDC50B, MIR548A2, ATG10, PPM1D,
AP5Z1, SDHAP2, PCDH9, RNLS, PSG7, MIR514A2, RANBP1, ZSWIM4, KLHL8, RAVER2, RBM39, TRAPPC8, DSN1, RPP25, MSI1, SRSF3, ZNF703, COL26A1, CES1, RCCD1, MIR425, FANCL, LRRC37A3, HNRNPUL1, BAG3,
ARSA, VEGFA, SUN1, THRB, ZNF75D, METTL26, CCDC178, GSTM1, ADAM19, SLC25A23, ARMH4, HECW2, STARD10, PCDH7, KIAA1328, LOC100506990, VAMP4, RMDN3, TBPL1, ZKSCAN5, TLN1, STK39, CBX4, GADD45A, POU2F3,
GIN1, RRS1, KALRN, UXS1, ACAP3, MIR3180-5, AVPR1A, RIMBP3B, PER2, UBR4, SNORD36A, KLHL36, FAM110A, GARIN1A, SLC9D1, RUNX1T1, TSEN54, POFUT2, SBF1, CORO1C, GOLPH3L, MIR345, PI4KA, MIR760, ESPL1,
SCGB3A1, MYADML2, MICU1, CACNA2D1, INSIG2, PSMD1, RIPK4, VILL, ALDH2, NID1, NCBP1, LIF, TPX2, FAM53B, CRK, PSMD11, TTC13, DDX23, RGL2, PML, ALG1L1P, TK2, WDR43, ACADSB, CNEP1R1,
CUX1, GAREM1, AVPR1B, CERS1, CR2, PTCD1, CCL3L1, SYT17, MAN2C1, COG1, ARPC3, OTUD4, LOC100192426, APBA3, ZNF221, PAIP2B, HOOK2, TMEM41A, HBD, GFM1, LINC02913, STUM, PLCD3, TIPE2, ARFGAP3,
EFNA4, GYS1, ZFP69B, KRT5, RAD51L3-RFFL, PPP6C, FBXL8, PRPH, MYO9A, SLC27A2, TLR6, MYO9B, TRMT2A, TRMT112, NECAP1, HNRNPAB, SLC61A1, PATE2, RNF152, ENPP1, SZRD1, TBL2, HCN1, GPX8, SIRT6,
MIR1243, IPO4, PCGF5, RND1, PRRX1, PRDM8, VPS53, DLST, SNAR-A13, CDH23, MRPL12, GALK2, KIF1B, KATNBL1, CEP20, XPO7, LETM2, SRGAP1, CISD2, MIR4488, OS9, GRAMD1C, SOS1, BSCL2, GAMT,
HAO2, PGBD4, DPF3, WSCD1, CCNJ, MIR1976, SLTM, MIR3925, VMAC, BOLA1, E2F4, PITPNA, DELE1, PREX1, C1QL4, RTCB, GPR142, VSIG10L, ACO1, NLRP6, ZNF134, SP1, MIR3960, ASNSD1, LTV1,
PKN3, CCRL2, MFAP1, HERPUD2, TMEM135, ZNF230, C12orf60, DDX42, MIR191, ITPR1, TM2D3, TMEM97, C12orf57, NSFL1C, DGKE, SLC15A3, PRPF18, MAP4K4, TMED1, PSD, ST3GAL3, CWF19L1, OSBPL7, ZNF611, FKBPL,
HOXA10, ZNF224, ADAM32, TMEM44, RECQL5, LSM11, SLC35B4, LRRC49, CD8A, PIGN, ZNF827, CCDC149, MRGPRG, ELOVL1, FAM124A, PIK3R1, MAP3K12, NPLOC4, MBTPS1, GAK, YRDC, ZNF180, CLYBL, CNRIP1, DCTN6,
TLR2, PAK6-AS1, SPA17, MOXD1, LAMTOR5, LOC729966, XRRA1, RBPJ, MARCKSL1, HARS2, BACC1, ZNF189, YTHDC1, PPM1H, LOC100128239, ZFP91-CNTF, CASP2, PPT1, TMEM266, ICA1L, RNF141, GRHL1, INSIG1, MIR512-2, ATP8B2,
IFI6, ZNF706, BOD1L1, ARSG, SMIM7, HRK, GAB1, CDS1, UGGT1, SLC7A6, C2CD3, SCAF4, POMT1, CC2D1A, LOC100289511, SEMA6A, FBXO47, CDR2L, EMD, CLEC11A, CLEC12B, CD5, SPTY2D1, SIRT4, GFM2,
ATF1, MPPE1, HSPE1, COG3, PPP2R5D, CDNF, CPLANE1, NRP1, ATOSB, PARP10, WNT1, POTED, FFAR1, DCUN1D1, CXCL5, PLEKHG7, TNFSF12, TRDMT1, TMEM184C, BHLHE40, FYB2, SEC62, AGPS, NLK, FSCN2,
PRDM15, PRRG2, ZNF155, TTLL1, GBA1LP, STK32C, WDFY2, RPS19, ORM1, PARL, PARD3, SLC25A24, COX16, UBQLN1, VSTM2B, TMT1B, ZFAND5, P2RX4, RNFT2, TGFB1I1, PCDHGA2, PRMT7, HDIP1, TUBB2A, MIR624,
POU6F1, ZHX1-C8orf76, PAFAH1B1, BCS1L, FLVCR2, SUFU, KLHDC10, ZNF174, TYW2, NFKBID, NDUFAF5, CHCHD3, COA6, SNORA17B, TMOD4, RPN2, HAUS5, ATP5MJ, USF2, FLJ30679, CDK14, AKTIP, SEPTIN7P2, BCAM, ANKRD10,
BAIAP2L1, MRGPRG-AS1, FBXO41, DEXI, POLR2L, SHC1, SLC37A2, IPO9, RYR2, CYP2C18, RECQL4, L3MBTL2, KHDC1, RAB21, ADNP, CITED2, MIR449A, MRPL42, CENPW, PRRT1, MTCL2, SLC9A4, ESYT2, MIR4690, CWC27,
RBPJL, EPRS1, NR3C2, COLEC11, DCLRE1C, A1BG-AS1, GPR3, TMEM60, LENG1, IL1RAPL1, PRKAB1, NEURL3, NDUFA10, PHIP, NPC1, AMN1, OTUB2, SPAG9, PTTG1IP, ADAM17, RBM10, CD48, SLBP, SNX29, C3orf49,
PPP2R2A, GLI3, BZW1, MRPS23, ATP5MC2, GDPD3, FKBP3, MAP4K2, COA5, TLCD3B, OLFML2A, ESYT1, TPCN1, BBIP1, RSPH4A, PEG10, TTC17, MAPKAPK5-AS1, MAEA, NCAM2, MIR520C, CALCOCO2, APOO, GDE1, HSD17B10,
EIF2S2, P2RY13, ELP3, CKS2, CASKIN1, CSNK1A1, TP53I3, PRKAR1B, MIR3128, FMNL3, DNAJB1, CLP1, FBXO15, ADAMTS9, DEPDC5, NTAQ1, TOR4A, FAU, ETS2, SNORD115-6, TSR1, YJU2, SPAG4, ZNF697, DLX3,
PPP1R3D, INO80, CNNM3, GRIA4, RAP2B, FCGR1BP, GABRA2, POLR3G, PPP1R21, FBXL13, IL12B, VPS37B, DNMT1, CDT1, DDX60, DOCK8, MED14, RPS14, MAT2A, ECSIT, SERPINB9, ZBTB41, SGF29, SMDT1, ZNF783,
ANO9, MIR4753, HAPLN1, DPYSL5, NT5C3A, SORT1, LDB1, TMEM86A, TMEM272, PLCB3, ZNF580, BIRC5, CPE, PRP4K, SDF2L1, SMAD6, E2F2, FCHSD1, ACCS, MTFP1, CAMKK2, DDX1, SLC1A4, MIA2, DENND4B,
LYST, RNASE7, RPL23A, PRKCQ, CCDC24, MED12, ALDH4A1, SNORA61, XRCC3, PNMT, KIF13A, MRTFA, TUBGCP4, PEPD, ZNF613, PITPNB, CPSF3, CGB2, SHBG, PAK2, CTTNBP2, BRI3BP, KLHL26, TSC22D2, MIR518C,
CDC42SE1, H4C5, ANKMY1, ZNF576, RIBC1, SCRIB, RPS4X, FARP1, SREBF1, PLEKHM1P1, PON2, GFI1, USP42, PRIMPOL, INMT-MINDY4, LOC100507250, MIR1247, DNALI1, TYSND1, COX7A2L, LMF2, ZNF551, ARHGEF17, PDE8A, KRT8P41,
IFI35, JUND, FRMD5, CTXN1, CEACAM3, RTN3, ZNF23, TOE1, PCDHA3, PLAC9, ARMCX6, RYBP, YAF2, IL2RB, DNAAF10, HOXA5, HIPK3, GATD1, RAD23A, CCNC, MAN2B2, UIMC1, SNHG29, NIF3L1, PUS7,
DHRS11, TMEM39B, FNTB, EBF2, ZNF775, RHNO1, SPRY2, PIR, UST, ZNF664, PLEKHG2, CD55, KAZALD1, INTS12, ERVMER34-1, HDDC3, PIK3CA, NPPB, PIGC, WASHC4, CHD2, MIR1224, MIR514A1, TK1, DUSP4,
ACVR1, MED17, HS1BP3, EXOG, SNAR-C5, ZNF763, BRPF3, MAP3K5, SMCO4, ZNF750, PRDX1, ATP2A2, SPRY4, CMPK2, LYRM2, ABI1, COX6A1, ZFP1, LOC100289561, SAMD10, METTL2B, SETDB2, SLC6A8, SP5, INPP1,
CFAP68, MIR4664, TAF1D, KLHDC2, ZNF565, PDIK1L, CTSO, GTSE1, AP3M1, CRNDE, ZNF684, MIRLET7I, VSX1, CISH, BTD, TTC22, SPEF1, THOC1, TMCO1, B4GALNT1, CCNA1, ZNF200, LY75-CD302, H2BC9, ATG101,
IRS1, CYFIP2, LOC100130451, DDT, SREK1IP1, NCSTN, RILP, KDM3B, PKN2, NEIL1, IFT22, INTS4, GH2, WDR47, B4GALT4, STEAP1B, ULK2, NUP37, PPM1G, SNHG10, COL1A2, TCAF2, METRN, SPATA20, COL6A4P1,
F8A1, HBQ1, MIR3185, CA13, OR2L13, KMO, ZBTB34, PDGFRL, LOC100287042, TMCC3, SCPEP1, RERG, SNORD50B, CHN1, ACSL4, C8orf44, GDAP1, SYS1, MFSD1, CCS, LOC440028, SGSM2, SEC31B, GOLT1B, SAMD4A,
MIR3124, FAM162A, SLC9A1, DDX41, SPRY1, ATMIN, ZNF835, MPC1, MIR3158-1, ARHGEF3, ASB9P1, ATAD3A, C1orf35, SENP3-EIF4A1, CNTROB, ACADVL, IP6K1, PUM3, PRKDC, PCDHB3, ATP11AUN, CCDC80, SERPIND1, STYX, PPIL3,
COL11A1, SLC16A14, NOL12, CCDC107, LOC574538, PDGFD, CPNE4, FGF1, ZNF251, TTC7B, TMED7-TICAM2, PTBP3, WNT11, ZBTB20, DTWD2, UPK2, NSUN5P1, ZNF788P, PAX2, ZEB2, ARF4, LINC00115, PDLIM5, TRIM13, DUSP3,
LRP1, IGFBP5, SHISAL2A, PATZ1, TRMO, ZNRF2, TBC1D10A, PRAMEF20, CHKB, LOC100631378, SOX13, RNF216, GTF2IRD2B, IRGM, ZNF800, YARS1, PABIR1, GLI1, DRAP1, STIM1, SIDT2, PRAMEF1, KANSL3, INTS1, EZH1,
PPP4C, GNPTG, CD151, CFAP74, TOX, TSPAN15, VPS50, RRAGB, GTSE1-DT, VPS4A, RGPD8, MRPS16, PHAX, PDE9A, UBE2D3, MIS18BP1, PSG9, CNOT6L, RCN2, NIPSNAP2, ARMC7, SLC25A45, MICALL1, THSD7A, ARL4A,
CCSAP, ELF5, COL14A1, OR2L2, DEK, PGM5, GLIPR1L1, DLG5, PGBD1, TIMM17A, RPL35, ZNF205, HMOX2, PCNX3, MCIDAS, CGB3, DUSP2, MSH3, CYP2A6, MAGED4, TMEM242, PCDHAC1, CTBP2, SYNGR2, VPS37A,
CPSF7, TNKS2, ADAMTSL5, GMPPA, KLHDC9, MIR769, AP3B1, NUBPL, SASS6, CORO2B, ZNF614, ARG2, TAGLN2, CEP295, CCDC42, DOCK3, SNAR-A6, CACHD1, ZNF460, GATA3, CLGN, PLLP, BAD, UBE2Q2P1, PFKFB3,
GCLM, NR4A3, R3HCC1, SYT7, MIR614, HAPLN3, SPTLC1, ST3GAL5, TCTN3, ENTPD6, MIR19A, TAF5L, DCLRE1B, HMBOX1, SYCP2L, HMHB1, DCLRE1A, SAA3P, PPP1R8, LIMK2, CKB, CASP6, OR10H4, PSENEN, ARVCF,
CHST13, KLHL18, ZNF219, BRF2, SLC4A1AP, MRPL19, GM2A, PHLDA3, PUF60, ATG3, PSG3, PPP3CC, TAS2R16, MIR1244-2, ARHGAP27, NRBF2, DIAPH1, HMGN3, TMEM200C, POLB, MMP10, MBTPS2, DERA, BAG5, CARMIL1,
TNS3, SH2B3, NCEH1, TAF6L, SARS2, ATG16L1, STRAP, DUSP1, FOXQ1, PTPRU, TNFAIP8L2-SCNM1, PPP1CB, FAM131A, COX17, CEP126, KIF22, HMOX1, ZC3H14, GALK1, COPA, ACYP1, DENND5A, SFTPA2, SYCE2, FGF18,
SLC38A9, TXNL4A, MIS18A, PCDHA9, LIG3, ZNF883, SCARB1, PTP4A2, GPHN, CCN1, ANKAR, PRLH, TIAM1, KRAS, ARRDC3, UTP18, LACTB2, CXorf51B, LOC100190940, FRMD3, GNAZ, PELI3, KBTBD3, ESR1, PALB2,
L2HGDH, KCNQ1, MTFR1L, PILRB, VPS8, SEL1L3, CRH, SNORA37, NSUN7, TMEM203, BLTP2, SRCIN1, KCTD8, NUDT15, CHRNE, KRTAP10-4, BCO2, LCORL, ZFAND3, GNAQ, EP300, PRSS27, FLJ42351, MTHFSD, SNORD111B,
PDLIM1, SPINT2, GLTP, F8A2, CDKN2B-AS1, SLC9C1, RPL39L, FLJ33534, TTBK2, ASS1, SHMT2, ERN1, CARS2, C19orf47, ODC1, C19orf53, CCNG2, KMT2D, FSTL4, DCTN2, CYP20A1, STX10, XAF1, ZNF740, RWDD1,
PHYKPL, MRM2, PSMD8, MED26, PCSK5, PCNX1, ZMPSTE24, CAPN1, ANKRD20A11P, KLF11, TBC1D14, FLRT3, IGFBP6, LOC727710, SNHG4, GRHL3, MIR4436A, MOGAT1, BOD1, SUN5, SLC9A7, ITGA3, SPCS2, PGAP2, NPR3,
MIR1306, COXFA4, MARVELD2, GAD1, CD63, ERI1, RBBP7, BTG2, SNTA1, DAW1, SGSH, KBTBD13, RTL9, RHPN1, HS3ST1, TSNAXIP1, SLC66A2, MIR3618, LYRM9, SKA3, DNAJC27-AS1, LACTB, TMEM52, MIR2861, COQ6,
SDHB, EXOC6B, HOPX, HDAC7, MPND, CREB1, ADSS1, KISS1R, URB2, SNORA71E, ALKBH8, MTHFS, ZEB1-AS1, NDC1, TPD52L1, PIGU, OR4F3, TULP3, PMS2, ZNF322, RTKN, ANXA7, ZNF628, CACNG8, PEX14,
UBR2, ACAD11, PKD2, AFMID, PGM2L1, TUSC1, BASP1, RSBN1, GINS2, AFTPH, LOC151174, CYTH4, SLC37A4, DBF4B, PLA2G10, PYCR3, CCSER2, RTN4RL2, TNFSF13B, CIC, FLYWCH2, MLST8, ALKBH5, SRP14, PRDX5,
ANAPC7, LCAT, TYW5, CD46, PPP3CB, CFAP418, DPP3, DNMT3L, RHOQ, PRMT5, FAM3C, CELF5, DENND1C, PRH1-PRR4, PRSS50, CEP120, POPDC1, CDKN2B, SETBP1, SNORA44, NPPA-AS1, ZNF789, GPATCH3, VDR, FAM90A1,
SPIN2B, SH3PXD2A, MIR1915HG, NRXN2, GUF1, UNC79, CSTF2, ROBO2, TMEM80, FGFBP2, FSIP2, BLVRB, RNF126, CSAD, GATA6, FFAR3, MIR3936HG, CSPP1, LOC644838, SLC52A2, DRC9, UBE2J2, C6orf89, FXYD5, FNIP1,
SMIM3, TMEM219, SPG7, MAGED1, NDUFA12, TBC1D25, GLRA2, MIR4763, PEAK1, FANCF, ZNF527, PROX1, RIGI, TANGO2, CELF1, CFAP184, NAP1L5, FBXW5, DAZAP1, ZMYM5, LZIC, ABHD14A-ACY1, RTEL1, BECN1, CTDNEP1,
MIR3197, HMCES, PNPLA6, CEP350, OSR2, RFPL3, AIP, RPF2, CTH, BANF1, NBPF15, TRAF7, PCID2, PXDN, PNMA6B, PELI1, ZNF737, NTAN1, SLC2A10, RICTOR, RUSC2, SNAR-A7, APBB2, MIR4757, PRELID2,
VPS72, SYNGR1, ZNF607, RAB32, RIOX2, PIPOX, MIR4767, SPATC1L, HIP1, GLI4, CCNE2, ERCC5, NBPF1, UNC13D, TOP3A, MEGF9, H3C11, JADE1, MTG2, IDH3G, TBL1X, UBE2L3, SEMA5B, EPB41L4A, PARK7,
DNAJC11, NDUFAB1, PFKL, RHOB, SLC25A4, XTBD1, RSRC2, CAMSAP2, THRA, APBA1, LOC100130417, CDC26, RECQL, ZFAND2B, ANO6, RADIL, MERTK, HNRNPKP3, LMO1, SYAP1, INTS10, EZR, GUSBP4, RIC8A, COPS3,
MMP14, RHOG, PCIF1, HYAL3, THUMPD3, ARHGEF40, RIT1, CCBE1, SLF2, EEF1AKMT2, URGCP, RRAD, MOB3B, ANKHD1-EIF4EBP3, HPGD, BORCS5, TAMALIN, DHFR, MYNN, FBXO33, UBXN11, ZDHHC8, PLOD2, LOC643770, FGF7,
ANKRD36, TNFRSF12A, RAB23, DRC3, SESN3, LINC03040, RLF, FAM149B1, USP1, ATP2A1, SMARCC2, PAWR, STAMBP, PGA5, CLDN23, ANKLE2, ZNF584, GPR156, TMEM14B, FBXO43, PRLR, GPAM, CACTIN, TRIM21, ST3GAL2,
IL13RA1, SLC35B2, HECTD3, SF1, NACA, RAB12, FTL, MAP3K4, SREBF2, MIR4678, AADAT, MLH1, ANKRD18A, ZNRD2, AKAP9, ABR, TRIM3, PAPPA, RNASE8, NFATC3, RXRG, EPHA6, MTRF1L, JADE3, HIBCH,
GSE1, MKNK2, CCDC134, SNORA52, TRPV2, IL18, ZNF468, PCDH18, SLC52A3, NBPF7P, RBM3, SYCE3, SNORA84, MZT2A, CFLAR-AS1, P2RY2, MIR1184-2, CUL9, PUS7L, PPP6R2, MIR3117, ESAM, H4C4, OSBPL1A, IKZF5,
CTU2, PCDHGB7, PARP14, RAPGEF3, ADAMTS6, ABRAXAS1, RGS6, TXNL4B, BRAF, SH2D3A, SLC14A2, TUBGCP3, LINC00467, KLLN, ATP6V0E2, HYCC1, SLC19A3, ANGEL1, TMEM14A, PSG4, NVL, POLR2C, GRN, DHX33, USP51,
BLOC1S5, HOXA10-HOXA9, PTH2, ANKRD33, TGM2, KCNG3, XXYLT1, GALR3, LINC00240, CDC20, TREX1, C1RL, AEBP1, DGKA, SUB1, CENPO, FCN3, USP15, BTN2A3P, UBA52, ARMH3, RAC2, MIR3609, H2AC14, GOPC,
IL6ST, LINC02908, EFCAB14, SLC12A9, SLIT3, GRIN2C, ESCO2, YBEY, UQCC4, CDK20, FMC1, ZNF526, DCBLD1, MAPK11, CHPT1, TOP2B, TMOD1, SNORD1C, ABHD14A, POLR2J3, CREBZF, MED12L, ZCWPW1, MRPL28, RPS19BP1,
DNAJC22, BCL6, SATB2, TNR, IL7, BPTF, FAM220A, SLC30A1, MARVELD3, TSN, WDFY3, SMCHD1, NAPB, C8orf82, PLK1, HNRNPDL, SEMA3C, RPSA2, WWTR1-AS1, SH3GLB2, THOP1, CYP3A7, NCAPH2, TTI2, IL20,
MAFA, PLXNC1, H4C15, ZYX, BUD31, CEP70, ZNF331, POLH, ANKRD13D, TTC31, MIR3928, SNORD124, LMBRD1, LXN, OR8G2P, PLPP6, TMEM134, PSMD6, SIAH2, INO80E, SLC26A11, MDN1, MPHOSPH8, CREBBP, EEF2K,
VPS11, DNPEP, BBS1, SDHAP3, NCBP2, JOSD1, PLAG1, TCAF1, TMEM63A, GPATCH1, CLIC4, FAM89B, TTC9B, SLC31A1, ELN, SNX15, CCND2, CAPN5, SRP68, CD52, H2AX, ITGB1BP1, ABO, LOC100131655, LRTOMT,
ISG15, LOXL1, BAIAP2, HGH1, C1orf159, HPCAL1, PCDHB15, S100A1, CECR3, HEMK1, SLC35A5, LPGAT1, KMT5C, CCN3, NOP56, PRKCH, NPTXR, MYO1H, KANK3, MIR3153, GSK3A, NKAIN3, GFI1B, ZIC2, PTDSS2,
FOXJ3, TUBBP5, CAP1, PPP2R5B, ZNF670-ZNF695, KIF6, MINDY2, SELENOM, INTS8, PMS1, MPV17L2, RPL36A-HNRNPH2, SCAF11, SURF4, C2CD4B, NUDCD3, NDP, TAF1C, TRUB1, SLC22A23, NDUFS7, BAMBI, CCNF, NDUFA6, FKBP7,
ANKIB1, SNORD49B, ZDHHC21, TCF3, ATXN1, LDAF1, TMEM141, FAM91A1, PEX5, ARHGEF16, ZDHHC14, EVC2, TPRN, GSTP1, ZNF702P, CRIM1, LINC00229, COXFA4L3, STEEP1, WNT9A, LRRC56, FNDC3A, RNF207, MECOM, NDUFA7,
PCDHA13, ZNF530, TCAIM, KRTAP1-3, PARD6G, TAF8, ASB16-AS1, BUD23, ST6GALNAC2, EXO1, MAPK1IP1L, HAUS3, KLHL42, LOC100132356, MIR4651, IL6, SSBP2, SNORD18A, FZD8, LOC100507140, ARIH2, GNA14, ADRA2A, DLX2, HNRNPU,
TMEM108, HERC2, LOC554223, SH3RF3, CARD6, ANKLE1, MIR4672, RLIM, UGT2B15, IFFO1, HSD17B6, ADSL, ESM1, AKT1, MRPL10, MXD4, PARP15, MEGF8, BAZ1B, IWS1, LYAR, TSEN2, CCDC9, TTPAL, FADD,
INO80B, ATP2B4, ZNG1A, MVB12A, NUDT22, DUSP18, JUP, AMOTL1, FGD6, DDAH1, RBM45, SFXN2, NDUFB7, MON1A, MIR125B1, SLX4, CPS1-IT1, USF3, DENND5B, ZNF770, UBOX5, SLC44A1, SPATA17, MAPKBP1, ATP6V1A,
TMEM64, PHF23, TMSB15B, RPL11, RND3, QDPR, BCLAF1, DUSP13B, CCR10, IRAG1-AS1, TRIOBP, BICC1, IQCE, MIR4427, TAFA3, AFG2B, CPED1, EP400, TOMM5, PDF, OR5H14, MAN1C1, PFDN5, TMPO, ZBED6,
CALM1, STK25, CASKIN2, NT5DC2, SIGLEC7, MAST1, ILKAP, TPR, NAIF1, JARID2, NYAP1, DCAF10, IPO11, DECR1, VTI1B, ING2, RTL8A, PHTF2, RAD51AP1, LRRC41, F8A3, ZNF236, MYADM, DZIP1L, TMEM143,
BANP, DMAP1, C1orf87, AATF, ANKRD30B, ZNF25, SFRP4, DOCK9, TIGD4, UBTF, SIPA1, CASK, RBPMS, TRAF6, NQO2, BCL2L1, NCOR2, DDX51, APPL2, THAP11, TP53I11, IFT38, HTR1E, ZMYND10, ZNF621,
COG8, ZNF202, SUV39H2, CSDE1, WDR82, RGS3, KBTBD2, METAP1D, HECTD1, TSPAN2, ENDOG, KL, ZNF256, BSN, CD276, ALAS1, EFCAB13, CEP131, MARS1, ELAC2, CCDC169, MIR3202-1, ANAPC13, SDC1, PTGR2,
FAM27C, P2RY8, HINT2, ITFG2, SLC39A1, MIR4739, IP6K2, DDC, TNNT3, PTK6, SPDL1, NEDD4L, IST1, MIR4479, MIR1245A, EPHA4, PYCR1, ATOSA, RBM15, CDCA3, CHCHD2, SGMS2, ADAM8, TMCO2, QTRT1,
LINC01621, TCAM1P, PLBD2, MTF2, PLCB1, MTERF1, LCN8, RCN3, DHX35, RBM17, FBXL12, KIAA0232, PTRHD1, CIB2, EXTL3, SEMA6B, IQCB1, PELO, CCDC7, UFM1, CSNK1G1, CCDC169-SOHLH2, EIF2B2, RFT1, COIL,
BABAM1, HDAC6, AAGAB, UBXN6, ETF1, POLR3H, IFNAR2, PAN2, MAN1A1, ACOX1, SSR4, HNRNPA0, OSBP, GHITM, MCHR1, MTIF3, PRPSAP1, CCDC15, SNX9, SHPRH, SH2D4B, NOL6, SLC13A5, FSAF1, CDC7,
UNC13B, RPL36AL, TRPC4AP, SNORD115-8, NAV3, SLITRK3, FHOD1, AP5S1, SPAST, RASL11B, MYLIP, C11orf21, DYNC2H1, PEX1, MACIR, BUB3, MIX23, LOC100128164, STK32B, LOC729970, DLL4, ILF2, ZNF3, BCKDHA, MFAP3L,
RPRM, PHKA2, PVRIG, STX6, CROCC, LRSAM1, SGPL1, PSMD4, MYCBPAP, ZNF606, RAB5C, H19, UPF2, CNNM2, ZNF69, PRPF40A, H2AZ2, TMTC4, SNRPB, PCGF6, KCTD18, BLOC1S3, FGFR2, ZDHHC7, P4HTM,
ZBTB42, NEB, MED13L, MIR4434, CDYL2, KIFC2, OXCT1, DKKL1, C5orf63, ZC3H6, GNAS, PPP1R9B, STMN1, FAM66C, ACTR8, MTRNR2L5, THYN1, FKBP11, WDFY3-AS2, BTBD7, TNIP2, BIN3, IL6R, MIR4750, NOP14-AS1,
UBXN1, MAST2, SEMA3G, RMND5A, LOC100132741, RERE, FAM111A, PRSS48, TMEM244, MAFB, CARNMT1, CYTH2, DTL, CWC25, RPS29, RIDA, SYN1, SPTBN5, MIR4253, FOXK1, SDHD, OST4, GLO1, TBC1D12, ATP5MK,
KIF15, CCDC74A, ACHE, PPBPP2, APBB1, STING1, RXFP3, CASP7, NKD1, ACOX3, PLXNA4, SLC25A38, SPRED1, CCR1, LIG4, MLF2, NOMO1, TYRO3, TMEM267, WWC1, TIGD3, RYR3, TNFSF12-TNFSF13, MAN2A1, SF3B5,
CPD, CPNE3, ESCO1, DNAJC14, CCDC87, FLYWCH1, PKHD1L1, LURAP1L, NSUN6, DCTPP1, GTF2IRD2, FAM66D, ZNF555, TSPAN4, ST8SIA1, NHSL3, METTL1, ZGRF1, TATDN2, PIAS4, VPS33B, PLA2G7, PSMD12, CCDC9B, NOMO3,
RPL27, LIN9, NUDT8, NMNAT1, ZNF90, NETO2, GH1, C1R, SH3KBP1, GPBP1, KCNC3, TMEM205, PRKAB2, KMT2A, HSCB, LTB4R, NIT1, BRCA1, LOC389705, VAV2, FAM168B, TEN1, HAX1, TAF7, SNORA7A,
H2AC8, RHOT1, IFNL2, SLC15A2, CPAP, AMPD3, ZNF670, PDS5A, TSLIG2, ADAP1, CSRNP2, ATAD2B, SMARCC1, TBC1D9, FNDC8, DHX29, RAB28, KCNH8, GRK4, GALNT14, YJU2B, FAM226B, RBM4B, RPL7, TMEM121,
ZBTB45, ZNF280B, PLSCR3, HERC3, SGPP1, SEMA4C, JKAMP, MIR3944, CDC42, SNORA6, ELOVL2, HDAC11, RNU6ATAC, OSCP1, ABCD3, SGO2, NTRK1, FADS1, MIR330, GKAP1, TMEM92, CIPC, PFKFB4, SHB, PCYOX1,
MROH8, COPRS, ZNF616, DSTYK, BRWD1, ZNF658, EIF4EBP1, STXBP2, HIF1AN, MBD5, TRIM24, RGL3, SNAI3, C18orf54, MIR3614, SFR1, YY1, ECE1, LRRC4, MFN1, HIVEP3, ZNF571, BOLA2, UBIAD1, CDKL5,
CCDC88C, DPH2, USP25, TOP3B, SCN2A, DGCR6, MIR3188, PHLDB1, RCOR2, ZBBX, LSM10, HIGD2A, MIR3189, LOC283335, SLC38A2, SF3A3, ZNF485, ENTPD7, ACD, ATG2A, RNF43, INTS7, NEURL2, SS18, PPCDC,
NRG1, TIMM9, CSHL1, LRP2BP, DHX8, CENPB, PPIL6, ZC3H7A, RGS10, RPP40, AP2A2, IARS2, BSDC1, CRTAC1, CSRNP1, NPBWR1, EMX1, RHEB, SOX15, VMA12, ERCC4, WDR70, BCAR3, TENT5A, SELENOO,
S1PR4, ARL4C, CDKN2C, FAT4, DUSP11, CYREN, BKGD, FHIP1A, ADAMTSL2, TBC1D20, ZNRF3, WDR25, ERI2, STYK1, PBXIP1, EIF3C, CEMIP2, C19orf73, CCDC85B, ZBTB44, CENATAC, TIMM22, METTL25, COQ2, COL20A1,
PNPLA7, FBXO11, AQP7P3, E2F1, ADRA1B, AJUBA, GYG1, TUBB6, ZBTB33, MDGA1, TBC1D4, RIPOR3, TFEB, ZNF428, FES, UFD1, CTNNA3, MIR29A, RASSF5, SEPTIN9, ROPN1B, ANK3, MIA3, DPH1, LOC100506083,
ELP6, ZNF568, CRPPA, UFL1, PRPF38B, AMZ1, ZNF223, SIRPD, KXD1, CITED4, TMEM11, SWT1, ZNF117, BBS12, LHPP, SF3A2, DNAJC17, SBDSP1, EOLA1, SLC9A6, ITGB3, UGT1A5, QRICH1, CTTNBP2NL, MBOAT7,
IFI27L2, LOC644172, NFU1, LRRC23, TXNDC17, XRCC5, DNM1L, FAM32A, PCDHB12, SCAMP4, CRKL, MRPL24, KCNE2, SOFU1, HABP4, CFL1, CSTF2T, MGAT5B, GJC3, ARHGEF12, SLC38A5, SRSF10, SHC4, TFB1M, FRA10AC1,
TCERG1L, ORC1, ZNF687, SPRR1B, SLC35A4, TIMM44, DIRAS2, ATXN7L3B, BICD1, GPR108, GRK2, TMEM18, FANCI, SMIM24, TRAPPC1, KDM2A, PDCL3, VAT1, CTAG1B, LOC643339, KIAA2013, DIPK1A, FUBP1, SH3RF1, NUP43,
IFT56, TRIT1, FBXL7, OR2T12, NMUR1, CLTA, AMIGO3, HSD17B7P2, RREB1, HNF1A-AS1, FJX1, AASDHPPT, SPEG, LOC285074, GPR107, SPAG1, SLC22A2, KREMEN1, METTL4, NOL4L, RNU5E-1, ZNF451, LZTS2, CCDC124, ATP6V0E1,
MECR, NEURL4, EIF3CL, PHF11, JOSD2, TMEM263, DYRK2, NOTUM, PCDH8, PCDHGA4, ARL15, PCNT, PYM1, LOC100505478, SYT10, NAE1, PIGO, ZNF185, PI4K2B, SLC25A15, KCNJ11, STIL, ZNF165, HMGB3P1, CALHM5,
SCG2, ERRFI1, DPYSL3, U2AF1L4, KIF27, LINC00518, DKK1, SUDS3, ZNF773, RALGAPA2, ZCCHC2, CENPV, ZNF30, TNNI2, SLC11A2, PCBP2, RASAL1, KLK10, GLUD2, DNAH7, SAP30L, KHSRP, ZNF766, GET4, AKAP7,
MIR4443, NENF, MTOR, FYN, WFDC10A, RAB1A, EXOSC6, ZNF20, FUNDC1, ABRAXAS2, LIMD1, PPP4R3A, FRY, MAP3K20, RELB, TTLL11, CDC42EP5, HS6ST1, DHODH, S100PBP, CREM, USP30, CARD8, BSN-DT, MED11,
MIR4500HG, GATD3, CSRP2, NUP54, ZC4H2, FAM86C2P, GLB1L3, RNF215, SYNE2, ZDHHC18, SLC30A9, C1orf50, DUSP16, MINDY4, MIR129-1, TIMP2, SUZ12, APLP2, FKBP8, CIAO2B, HLCS, PTGER1, CYP1B1, ATXN3, TIMM50,
ULK4P1, AGO4, UBE3A, MRI1, RSF1, RGPD6, LRRC4C, JMJD6, SRGAP3, RPS10, HAS3, PIGW, GCAT, STAM2, FADS2, ESS2, RAB27A, HSPA4L, LRRC47, C16orf95, TPD52L2, FAR1, PLEKHA8P1, SLC14A1, N4BP3,
PDK2, SRSF9, MAF, LINC00304, PKNOX1, MIR3202-2, HERC6, CHUK, OSCAR, ASTL, WASH3P, HECTD2, MESP2, ADIPOR2, ABTB2, ESRP1, HDHD5, ABCB10, AIMP2, RASL11A, FHIP1B, CLCN7, SPG11, NME6, MYLK4,
RNF220, PDE5A, SETD6, HSF5, GAPVD1, PRXL2B, TXN2, ZFYVE9, ZNF37A, ZNF761, CFAP61, NEK7, VCF2, ARFGEF2, PHF7, WRAP73, ODR4, PHF5A, C22orf23, MIR3939, ZNF503-AS1, SVIL, GCHFR, LTB4R2, NOP16,
SCARNA2, MIR3943, HSFX2, GDI2, PEX12, RAB5IF, AMDHD1, CXCL12, PIGB, POLR3B, SMARCAL1, ZNF781, CST9, NOC3L, SNHG20, ARB2A, HPX, FERMT2, PAX9, USP38, LETMD1, COQ10A, ECD, SERF2, MAP1LC3C,
ATXN7, RAD51C, TNFRSF9, SPRING1, FLJ42627, RNPEPL1, POP7, TIPARP-AS1, RPS3A, KCNQ1OT1, RHCG, DCAF13, ARID2, TNK2, PHACTR4, HERC1, MEGF11, SLC27A1, SUPT3H, USP35, UCN3, CCDC127, MIGA1, WNT7A, REEP5,
NAA80, KCNA4, RMND5B, AMMECR1L, SH3BGR, LRRK1, STEAP2, AK1, LSM6, NPC2, CCDC6, TMBIM4, SNORD61, DIABLO, MIR484, EGR3, IRF8, SFPQ, AIG1, AGBL3, WIF1, F11R, FBXO42, ADGRB3, SIGMAR1,
COL1A1, POLR2F, ARIH2OS, RPA1, P3H2, NAV2-AS4, SNCA, CCAR2, VCF1, ABCB7, C9orf78, GPAT4, FKBP1A-SDCBP2, S100A14, COQ10B, GRPR, TNFSF13, CATSPER2P1, TRIM52, CDIP1, TSSC4, C8G, TLE1, SAMD1, SFI1,
SNIP1, KAT7, PDE7A, MTDH, VPS13C, ARMC5, NBR2, CFAP52, UBALD1, SYS1-DBNDD2, REEP6, SULF2, UBQLN4, MPI, ARHGEF7, HOXC10, ZNF608, CA14, RPAP3, ZFYVE16, DNAAF5, TOMM20L, REXO2, OR4K2, SMARCA2,
SPINK2, UBE3C, SERPINB1, DCAF5, GNL3L, DNASE2, EML6, CIP2A, CAAP1, HSPE1-MOB4, ARFIP1, WNT2B, BCL6B, DZIP3, OR4F29, SYTL2, C19orf25, MED29, LPXN, CD274, CHCHD6, MIR4761, WNT10B, PIGX, PSMB7,
NATD1, NFYB, PXYLP1, STIP1, RPS25, HSD52, RBFA, SDK1, MRPL41, HTR3B, MRPL38, TRIM7, CEBPA, GDF5, CCDC92, MAP3K13, GALNS, CYP51A1, MROH1, PRPF6, TAS1R1, ADM5, CRCP, CXorf51A, RBM46,
UVRAG, TMEM223, TPST1, GUSBP2, SNORD58A, POLR1F, CACUL1, MTMR9LP, LRRC8C, KIFC3, NID2, ERBB3, NIPAL2, TMEM109, OIP5, NAT2, PCDH15, ISG20, MIR4683, MYO3A, RNF146, CCDC171, AFDN, PLEKHA5, NR2F1,
DENND1B, ZYG11A, GJC1
